Organism: Homo sapiens
Source: GenCC gene-disease validity submissions

Genes (1):
- CD8A (CD8 subunit alpha): limited (autosomal recessive, Ambry Genetics); limited (autosomal recessive, ClinGen) PMID:1673361 PMID:11435463; strong (autosomal recessive, Labcorp Genetics (formerly Invitae)) PMID:11435463 PMID:17658607; supportive (autosomal recessive, Orphanet) PMID:11435463

Disease: susceptibility to respiratory infections associated with CD8alpha chain mutation
Identifier: MONDO:0012161
